Organism: Gallus gallus
Source: Gene Ontology annotations
Aspect: biological process
Evidence codes: IBA biological aspect of ancestor; IEA electronic annotation; ISS sequence or structural similarity

Genes annotated directly (3):
- EGFR: involved in, IBA; IEA; ISS
- EPGN (epithelial mitogen): involved in, ISS; IBA; IEA
- VIL1 (villin 1): involved in, IEA; ISS

Genes annotated directly: involved in, IEA (15):
ADAM17, ADRA2A, ADRA2B, BRAF, CTNNB1, DGKQ, EFEMP1, GRB2, MAPK3, NPR2, PLCE1, PLCG1, PRICKLE1, SOCS5, SOX9

Genes annotated directly: involved in, IBA (9):
ABL1, ABL2, ERBB2, ERBB3, ERBB4, PTK2, PTK2B, SHC1, SRC

Genes annotated directly: involved in, IBA; IEA (8):
- BCAR3 (BCAR3 adaptor protein, NSP family member)
- BTC (betacellulin)
- EGF
- EREG (epiregulin)
- FAM83A (family with sequence similarity 83 member A)
- GAREM1 (GRB2 associated regulator of MAPK1 subtype 1)
- HBEGF (heparin binding EGF like growth factor)
- TGFA (transforming growth factor alpha)

GO term: epidermal growth factor receptor signaling pathway
The series of molecular signals initiated by binding of a ligand to the tyrosine kinase receptor EGFR (ERBB1) on the surface of a cell. The pathway ends with regulation of a downstream cellular process, e.g. transcription.
Identifier: GO:0007173
Synonyms: EGF receptor signaling pathway; EGF receptor signalling pathway; EGFR signaling pathway; epidermal growth factor receptor signalling pathway; ERBB1 signaling pathway; receptor tyrosine-protein kinase erbB-1 signaling pathway
Parent terms: is a ERBB signaling pathway
Child terms with annotated genes: ERBB2-EGFR signaling pathway (6)
